# phosphoprotein phosphatase activity

Organism: Homo sapiens
Source: miEAA, miRPathDB GO Molecular function mature

microRNAs (14):
hsa-miR-103a-3p, hsa-miR-135a-5p, hsa-miR-15b-5p, hsa-miR-181a-5p, hsa-miR-200b-3p, hsa-miR-200c-3p, hsa-miR-218-5p, hsa-miR-3148, hsa-miR-3201, hsa-miR-369-3p, hsa-miR-451a, hsa-miR-4791, hsa-miR-510-5p, hsa-miR-7106-3p
